GOMF_TRIACYLGLYCEROL_LIPASE_ACTIVITY
Homo sapiens, MSigDB 2026.2.Hs, GO molecular function

triacylglycerol lipase activity

Exact source: GO:0004806

Members (24):
- ABHD2 (abhydrolase domain containing 2, acylglycerol lipase)
- CEL (carboxyl ester lipase)
- DAGLA (diacylglycerol lipase alpha)
- DAGLB (diacylglycerol lipase beta)
- DDHD2 (DDHD domain containing 2)
- DGAT1 (diacylglycerol O-acyltransferase 1)
- LIPA (lipase A, lysosomal acid type)
- LIPC (lipase C, hepatic type)
- LIPE (lipase E, hormone sensitive type)
- LIPF (lipase F, gastric type)
- LIPG (lipase G, endothelial type)
- LIPK (lipase family member K)
- LIPM (lipase family member M)
- LIPN (lipase family member N)
- LPL (lipoprotein lipase)
- PLB1 (phospholipase B1)
- PNLIP (pancreatic lipase)
- PNLIPRP1 (pancreatic lipase related protein 1)
- PNLIPRP2 (pancreatic lipase related protein 2 (gene/pseudogene))
- PNLIPRP3 (pancreatic lipase related protein 3)
- PNPLA2 (patatin like domain 2, triacylglycerol lipase)
- PNPLA3 (patatin like domain 3, 1-acylglycerol-3-phosphate O-acyltransferase)
- PNPLA4 (patatin like domain 4, phospholipase and triacylglycerol lipase)
- PNPLA5 (patatin like domain 5, triacylglycerol lipase)
